# UBTD2

Organism: Homo sapiens
Source: miEAA, miRTarBase mature

microRNAs (2):
hsa-miR-18a-5p, hsa-miR-155-5p
